Gene list: Abnormal Semicircular Canal Morphology MP:0002428
Species: Mus musculus
Database: Enrichr library MGI Mammalian Phenotype Level 4 2024
Set type: genes associated with a phenotype
Resource: http://www.informatics.jax.org/

Genes (34):
Vangl2 Fgfr2 Efnb2 Tbx10 Bmp7 Fign Jag1 Slc12a2 CMAHP Tbx1 Nr4a3 Six1 Cert1 Hoxa1 Kcnq1 Psph Dlx5 Lmx1a Slc25a13 Slc26a4 Arb2a Sox2 Pax3 Kcne1 Pax2
Hmx3 Igf1r Chd7 Zeb1 Bmp4 Mafb Fgf3 Otog Eya1
